microRNA set: MARCKSL1
Species: Homo sapiens
Database: miEAA, miRTarBase mature

microRNAs (66):
- hsa-let-7a-5p
- hsa-let-7b-5p
- hsa-let-7c-5p
- hsa-let-7d-5p
- hsa-let-7e-5p
- hsa-let-7f-5p
- hsa-let-7g-5p
- hsa-let-7i-5p
- hsa-miR-1266-5p
- hsa-miR-128-3p
- hsa-miR-1296-5p
- hsa-miR-1343-5p
- hsa-miR-140-3p
- hsa-miR-149-5p
- hsa-miR-211-3p
- hsa-miR-2110
- hsa-miR-24-3p
- hsa-miR-30a-5p
- hsa-miR-30b-5p
- hsa-miR-30c-2-3p
- hsa-miR-30c-5p
- hsa-miR-30d-5p
- hsa-miR-30e-5p
- hsa-miR-3144-5p
- hsa-miR-3150a-3p
- hsa-miR-3173-3p
- hsa-miR-3175
- hsa-miR-3191-3p
- hsa-miR-331-3p
- hsa-miR-335-5p
- hsa-miR-3934-3p
- hsa-miR-4260
- hsa-miR-4270
- hsa-miR-4284
- hsa-miR-4441
- hsa-miR-4458
- hsa-miR-4500
- hsa-miR-450a-2-3p
- hsa-miR-4512
- hsa-miR-4518
- hsa-miR-4533
- hsa-miR-4640-5p
- hsa-miR-4652-5p
- hsa-miR-4726-5p
- hsa-miR-4747-5p
- hsa-miR-491-5p
- hsa-miR-5088-5p
- hsa-miR-5196-5p
- hsa-miR-5572
- hsa-miR-615-3p
- hsa-miR-6754-5p
- hsa-miR-6755-5p
- hsa-miR-6763-5p
- hsa-miR-6810-5p
- hsa-miR-6825-5p
- hsa-miR-6841-5p
- hsa-miR-6857-5p
- hsa-miR-6891-5p
- hsa-miR-6895-5p
- hsa-miR-7-5p
- hsa-miR-708-5p
- hsa-miR-7160-3p
- hsa-miR-92a-2-5p
- hsa-miR-939-5p
- hsa-miR-9500
- hsa-miR-98-5p
